Disease: bacterial gastritis
Species: Xenopus tropicalis
Database: Alliance of Genome Resources disease annotations
Description: A gastritis that involves inflammation of the stomach lining caused by bacteria. The disease has symptom abdominal pain, has symptom indigestion, has symptom ulcer formation, has symptom abdominal bloating, has symptom nausea and has symptom vomiting.
Identifier: DOID:4033
Parent terms: is a bacterial infectious disease; is a gastritis
Evidence codes: IEA electronic annotation

Associated genes (5):
- cxcl2 (C-X-C motif chemokine ligand 2): implicated via orthology, IEA based on CXCL8 (Hsa)
- cxcl8a (C-X-C motif chemokine ligand 8a gene 1): implicated via orthology, IEA based on CXCL8 (Hsa)
- cxcl8a.2 (C-X-C motif chemokine ligand 8a gene 2): implicated via orthology, IEA based on CXCL8 (Hsa)
- cxcl8b.2 (C-X-C motif chemokine ligand 8b gene 2): implicated via orthology, IEA based on CXCL8 (Hsa)
- jak2 (Janus kinase 2 (a protein tyrosine kinase)): marker via orthology, IEA based on JAK2 (Hsa)
